Organism: Homo sapiens
Source: Gene Ontology annotations
Aspect: biological process
Evidence codes: IDA direct assay

Genes annotated directly (1):
- NRG1 (neuregulin 1): involved in, IDA PMID:27353365

Further genes annotated to more specific terms (7):
- ERBB3 (erb-b2 receptor tyrosine kinase 3)
- RAF1 (Raf-1 proto-oncogene, serine/threonine kinase)
- MAPK3 (mitogen-activated protein kinase 3)
- ERBB2 (erb-b2 receptor tyrosine kinase 2)
- MAP2K1 (mitogen-activated protein kinase kinase 1)
- MAPK1 (mitogen-activated protein kinase 1)
- MYOC (myocilin)

GO term: ERBB3 signaling pathway
The series of molecular signals initiated by binding of a ligand to the tyrosine kinase receptor ERBB3 on the surface of a cell, and ending with the regulation of a downstream cellular process, e.g. transcription. ERBB3 receptors have impaired kinase activity and rely on the kinase activity of the heterodimer partner for activation and signal transmission.
Identifier: GO:0038129
Synonyms: ERBB3 signalling pathway; HER3 signaling pathway; receptor tyrosine-protein kinase erbB-3 signaling pathway
Parent terms: is a ERBB signaling pathway
Child terms with annotated genes: ERBB2-ERBB3 signaling pathway (8)
